# Proteoglycans in cancer (part 2 of 2)

Organism: Homo sapiens
Source: miEAA, KEGG mature

microRNAs, continued:
hsa-miR-558 hsa-miR-4676-5p hsa-miR-5572 hsa-miR-4641 hsa-miR-624-3p hsa-miR-129-5p hsa-miR-3606-5p hsa-miR-8053 hsa-miR-6759-3p hsa-miR-23b-3p hsa-miR-4764-5p hsa-miR-612 hsa-miR-3658 hsa-miR-548i hsa-miR-655-5p hsa-miR-98-5p hsa-miR-20b-3p hsa-miR-3912-3p hsa-miR-889-3p hsa-miR-548as-5p hsa-miR-6509-5p hsa-miR-3116 hsa-miR-151a-3p hsa-miR-498-5p hsa-miR-6802-3p
hsa-miR-4531 hsa-miR-7113-3p hsa-miR-6772-5p hsa-miR-548k hsa-miR-6805-5p hsa-miR-6742-3p hsa-miR-654-3p hsa-miR-4732-5p hsa-miR-383-3p hsa-miR-5008-5p hsa-miR-486-3p hsa-miR-505-5p hsa-miR-384 hsa-miR-4287 hsa-miR-1178-3p hsa-miR-15a-5p hsa-miR-3612 hsa-miR-6742-5p hsa-miR-3194-5p hsa-miR-1250-3p hsa-miR-4310 hsa-miR-497-3p hsa-miR-1205 hsa-miR-1268b hsa-miR-6124
hsa-miR-6757-5p hsa-miR-92b-3p hsa-miR-4482-3p hsa-miR-3165 hsa-miR-1307-3p hsa-miR-4290 hsa-miR-656-3p hsa-miR-3928-3p hsa-miR-4486 hsa-miR-3910 hsa-miR-4275 hsa-miR-6871-3p hsa-miR-3133 hsa-miR-548x-3p hsa-miR-148b-3p hsa-miR-3127-5p hsa-miR-218-1-3p hsa-miR-3685 hsa-miR-524-3p hsa-miR-193b-5p hsa-miR-647 hsa-miR-6127 hsa-miR-181b-2-3p hsa-miR-921 hsa-miR-516b-3p
hsa-miR-129-1-3p hsa-miR-1260a hsa-miR-3689c hsa-miR-216b-3p hsa-miR-1224-5p hsa-miR-370-5p hsa-miR-590-3p hsa-miR-6751-5p hsa-miR-8067 hsa-miR-7160-5p hsa-miR-483-5p hsa-miR-3622b-3p hsa-miR-29c-5p hsa-miR-6883-5p hsa-miR-3972 hsa-miR-6716-5p hsa-miR-4452 hsa-miR-548s hsa-miR-4719 hsa-miR-3163 hsa-miR-5588-3p hsa-miR-670-3p hsa-miR-320c hsa-miR-4672 hsa-miR-4775
hsa-miR-5088-3p hsa-miR-493-3p hsa-miR-454-3p hsa-miR-30b-3p hsa-miR-516b-5p hsa-miR-3121-5p hsa-miR-8052 hsa-miR-1910-3p hsa-miR-6818-5p hsa-miR-338-5p hsa-miR-6796-5p hsa-miR-4697-3p hsa-miR-6801-3p hsa-miR-26a-5p hsa-miR-4682 hsa-miR-512-5p hsa-miR-8080 hsa-miR-486-5p hsa-miR-4661-5p hsa-miR-103a-2-5p hsa-miR-650 hsa-miR-6885-5p hsa-miR-4269 hsa-miR-4502 hsa-miR-4668-5p
hsa-miR-4633-3p hsa-miR-6778-5p hsa-miR-1827 hsa-miR-200b-5p hsa-miR-577 hsa-miR-4646-5p hsa-miR-4778-3p hsa-miR-5700 hsa-miR-30b-5p hsa-miR-597-3p hsa-miR-652-3p hsa-miR-548j-3p hsa-miR-219a-2-3p hsa-miR-135a-3p hsa-miR-4782-5p hsa-miR-6772-3p hsa-miR-6815-5p hsa-miR-1915-5p hsa-miR-640 hsa-miR-4666a-5p hsa-miR-6894-3p hsa-miR-3192-3p hsa-miR-145-3p hsa-miR-3147 hsa-miR-133a-3p
hsa-miR-3606-3p hsa-miR-4718 hsa-miR-6804-3p hsa-miR-199a-5p hsa-miR-5007-5p hsa-miR-192-5p hsa-miR-186-3p hsa-miR-3671 hsa-miR-6824-5p hsa-miR-3677-5p hsa-miR-3927-5p hsa-miR-22-5p hsa-miR-92a-1-5p hsa-miR-4703-3p hsa-miR-5590-5p hsa-miR-138-5p hsa-miR-3128 hsa-miR-452-5p hsa-miR-541-3p hsa-miR-141-5p hsa-miR-6885-3p hsa-miR-4665-5p hsa-miR-5186 hsa-miR-641 hsa-miR-4288
hsa-miR-548x-5p hsa-miR-496 hsa-miR-5087 hsa-miR-516a-5p hsa-miR-4668-3p hsa-miR-431-5p hsa-miR-3661 hsa-miR-3134 hsa-miR-3973 hsa-miR-6511b-3p hsa-miR-4326 hsa-miR-3622a-3p hsa-miR-5585-3p hsa-miR-7150 hsa-miR-616-5p hsa-miR-5189-3p hsa-miR-6859-5p hsa-miR-4790-5p hsa-miR-583 hsa-miR-3689d hsa-miR-1910-5p hsa-miR-6085 hsa-miR-200c-3p hsa-miR-7156-5p hsa-miR-5586-3p
hsa-miR-6774-5p hsa-miR-4715-3p hsa-miR-3150b-3p hsa-miR-143-3p hsa-miR-4492 hsa-miR-122-3p hsa-miR-4423-5p hsa-miR-4428 hsa-miR-6729-5p hsa-miR-133a-5p hsa-miR-4763-5p hsa-miR-140-3p hsa-miR-6783-3p hsa-miR-6801-5p hsa-miR-1207-5p hsa-miR-4763-3p hsa-miR-302a-3p hsa-miR-4766-5p hsa-miR-3663-5p hsa-miR-620 hsa-miR-2467-3p hsa-miR-6886-3p hsa-miR-4711-3p hsa-miR-7977 hsa-miR-330-3p
hsa-miR-6129 hsa-miR-6511a-3p hsa-miR-6892-3p hsa-miR-6788-5p hsa-miR-8485 hsa-miR-487a-5p hsa-miR-339-5p hsa-miR-4328 hsa-miR-924 hsa-miR-5047 hsa-miR-455-3p hsa-miR-200b-3p hsa-miR-6871-5p hsa-miR-183-3p hsa-miR-6866-3p hsa-miR-18b-5p hsa-miR-520a-5p hsa-miR-374b-3p hsa-miR-130b-5p hsa-miR-4777-5p hsa-miR-875-5p hsa-miR-130a-5p hsa-miR-4764-3p hsa-miR-4685-5p hsa-miR-6076
hsa-miR-3155a hsa-miR-626 hsa-miR-579-3p hsa-miR-6877-5p hsa-miR-96-3p hsa-miR-4508 hsa-miR-520g-3p hsa-miR-548a-5p hsa-miR-6832-3p hsa-miR-548e-3p hsa-miR-6763-5p hsa-miR-6838-5p hsa-miR-548az-5p hsa-miR-652-5p hsa-miR-6771-3p hsa-miR-6889-5p hsa-miR-578 hsa-miR-1228-3p hsa-miR-208a-3p hsa-miR-30e-3p hsa-miR-548aj-3p hsa-miR-6894-5p hsa-miR-2115-5p hsa-miR-204-3p hsa-miR-4659b-5p
hsa-miR-6746-5p hsa-miR-373-5p hsa-miR-3199 hsa-miR-6872-3p hsa-miR-503-3p hsa-miR-19b-2-5p hsa-miR-1233-3p hsa-miR-758-3p hsa-miR-26b-3p hsa-miR-1-3p hsa-miR-1470 hsa-miR-4686 hsa-miR-4435 hsa-miR-548z hsa-miR-16-2-3p hsa-miR-4793-3p hsa-miR-3941 hsa-miR-1273h-5p hsa-miR-345-3p hsa-miR-711 hsa-miR-32-5p hsa-miR-130a-3p hsa-miR-6130 hsa-miR-4281 hsa-miR-7161-5p
hsa-miR-6838-3p hsa-miR-6780b-3p hsa-miR-3678-3p hsa-miR-125b-5p hsa-miR-423-5p hsa-miR-4635 hsa-miR-1248 hsa-miR-3927-3p hsa-miR-6886-5p hsa-miR-7110-5p hsa-miR-504-5p hsa-miR-545-3p hsa-miR-1208 hsa-miR-151a-5p hsa-miR-4528 hsa-miR-7855-5p hsa-miR-874-3p hsa-miR-4677-5p hsa-miR-106a-5p hsa-miR-23a-5p hsa-miR-548ah-5p hsa-miR-4735-3p hsa-miR-548ae-5p hsa-miR-6079 hsa-miR-3914
hsa-miR-4690-3p hsa-miR-202-3p hsa-miR-5197-3p hsa-miR-371b-5p hsa-miR-1244 hsa-miR-1255a hsa-miR-6856-3p hsa-miR-4708-5p hsa-miR-3691-3p hsa-miR-3943 hsa-miR-494-3p hsa-miR-3689a-3p hsa-miR-153-3p hsa-miR-124-5p hsa-miR-488-3p hsa-miR-6860 hsa-miR-4673 hsa-miR-153-5p hsa-miR-487b-5p hsa-miR-3194-3p hsa-miR-575 hsa-miR-3666 hsa-miR-6858-3p hsa-miR-187-3p hsa-miR-320d
hsa-miR-6845-3p hsa-miR-520b-3p hsa-miR-132-3p hsa-miR-6807-5p hsa-miR-4638-3p hsa-miR-6738-3p hsa-miR-33a-5p hsa-miR-3130-3p hsa-miR-200a-5p hsa-miR-1233-5p hsa-miR-548at-3p hsa-miR-492 hsa-miR-3135b hsa-miR-491-5p hsa-miR-6758-3p hsa-miR-548e-5p hsa-miR-548ae-3p hsa-miR-5007-3p hsa-miR-552-3p hsa-miR-2681-5p hsa-miR-328-3p hsa-miR-4707-3p hsa-miR-4760-5p hsa-miR-7847-3p hsa-miR-548g-3p
hsa-miR-6126 hsa-miR-4685-3p hsa-miR-4477a hsa-miR-548h-3p hsa-miR-3616-3p hsa-miR-4315 hsa-miR-5006-3p hsa-miR-451b hsa-miR-6802-5p hsa-miR-519a-3p hsa-miR-10b-5p hsa-miR-3130-5p hsa-miR-8082 hsa-miR-5187-3p hsa-miR-4454 hsa-miR-33a-3p hsa-miR-6807-3p hsa-miR-6873-3p hsa-miR-125a-3p hsa-miR-15a-3p hsa-miR-6769b-3p hsa-miR-627-3p hsa-miR-520f-3p hsa-miR-4277 hsa-miR-6771-5p
hsa-miR-3942-3p hsa-miR-6502-3p hsa-miR-28-5p hsa-miR-188-5p hsa-miR-5195-3p hsa-miR-330-5p hsa-miR-3663-3p hsa-miR-4634 hsa-miR-1301-3p hsa-miR-3144-3p hsa-miR-6789-5p hsa-miR-3621 hsa-miR-1180-3p hsa-miR-19b-3p hsa-miR-331-5p hsa-miR-502-5p hsa-miR-6810-3p hsa-miR-378j hsa-miR-6748-3p hsa-miR-1229-3p hsa-miR-184 hsa-miR-935 hsa-miR-2054 hsa-miR-485-5p hsa-miR-541-5p
hsa-miR-550a-3-5p hsa-miR-567 hsa-miR-3934-5p hsa-miR-6089 hsa-miR-372-3p hsa-miR-1227-3p hsa-miR-4495 hsa-miR-122b-5p hsa-miR-1914-5p hsa-miR-186-5p hsa-miR-6759-5p hsa-miR-6756-3p hsa-miR-4774-5p hsa-miR-3180-3p hsa-miR-3686 hsa-miR-5010-3p hsa-miR-6722-3p hsa-miR-4436a hsa-miR-1285-5p hsa-miR-8085 hsa-miR-5582-3p hsa-miR-522-5p hsa-miR-885-5p hsa-miR-4510 hsa-miR-6810-5p
hsa-miR-1587 hsa-miR-6165 hsa-miR-4505 hsa-miR-5701 hsa-miR-152-5p hsa-miR-2116-3p hsa-miR-519c-5p hsa-miR-7155-5p hsa-miR-4772-3p hsa-miR-122b-3p hsa-miR-6880-5p hsa-miR-3692-5p hsa-miR-449a hsa-miR-1256 hsa-miR-106b-3p hsa-miR-657 hsa-miR-3162-5p hsa-miR-4742-3p hsa-miR-190a-5p hsa-miR-3921 hsa-miR-3659 hsa-miR-892c-5p hsa-miR-3150a-3p hsa-miR-3138 hsa-miR-523-5p
hsa-miR-371a-5p hsa-miR-6868-5p hsa-miR-548av-3p hsa-miR-302d-3p hsa-miR-6836-3p hsa-miR-4738-3p hsa-miR-30a-3p hsa-miR-493-5p hsa-miR-3065-3p hsa-miR-365b-5p hsa-miR-6831-5p hsa-miR-615-3p hsa-miR-3929 hsa-miR-4662b hsa-miR-552-5p hsa-miR-3121-3p hsa-miR-551b-5p hsa-miR-6828-5p hsa-miR-585-5p hsa-miR-4713-5p hsa-miR-638 hsa-miR-3913-3p hsa-miR-548au-3p hsa-miR-6735-5p hsa-miR-8088
hsa-miR-4418 hsa-miR-7978 hsa-miR-4748 hsa-miR-6072 hsa-miR-142-5p hsa-miR-515-3p hsa-miR-6762-5p hsa-miR-4455 hsa-miR-653-3p hsa-miR-4443 hsa-miR-125a-5p hsa-miR-1249-3p hsa-miR-6856-5p hsa-miR-1284 hsa-miR-3139 hsa-miR-1225-3p hsa-miR-520a-3p hsa-miR-509-5p hsa-miR-16-5p hsa-miR-4699-5p hsa-miR-4299 hsa-miR-4536-5p hsa-miR-5698 hsa-miR-26b-5p hsa-miR-188-3p
hsa-miR-6891-3p hsa-miR-2682-3p hsa-miR-221-5p hsa-miR-548f-5p hsa-miR-5581-5p hsa-miR-6777-5p hsa-miR-5004-3p hsa-miR-4469 hsa-miR-5571-3p hsa-miR-4701-3p hsa-miR-134-5p hsa-miR-4433a-3p hsa-miR-105-5p hsa-miR-1294 hsa-miR-4675 hsa-miR-7159-3p hsa-miR-4255 hsa-miR-421 hsa-miR-1262 hsa-miR-4273 hsa-miR-320b hsa-miR-525-3p hsa-miR-3648 hsa-miR-6847-5p hsa-miR-6791-5p
hsa-miR-5590-3p hsa-miR-513c-5p hsa-miR-5196-5p hsa-miR-6726-5p hsa-miR-371b-3p hsa-miR-4734 hsa-miR-5683 hsa-miR-331-3p hsa-miR-3191-3p hsa-miR-4524b-3p hsa-miR-199b-5p hsa-miR-337-3p hsa-miR-139-3p hsa-miR-4268 hsa-miR-19b-1-5p hsa-miR-5695 hsa-miR-7107-5p hsa-miR-6513-3p hsa-miR-544a hsa-miR-8071 hsa-miR-5190 hsa-miR-378h hsa-miR-4761-3p hsa-miR-194-3p hsa-miR-215-5p
hsa-miR-3652 hsa-miR-4661-3p hsa-miR-589-3p hsa-miR-4446-5p hsa-miR-518f-5p hsa-miR-4728-5p hsa-miR-6824-3p hsa-miR-6831-3p hsa-miR-4791 hsa-miR-216a-5p hsa-miR-548at-5p hsa-miR-4802-5p hsa-miR-4786-3p hsa-miR-599 hsa-miR-4430 hsa-miR-581 hsa-miR-513b-3p hsa-miR-7853-5p hsa-miR-3937 hsa-miR-135a-5p hsa-miR-3714 hsa-miR-503-5p hsa-miR-1181 hsa-miR-301a-5p hsa-miR-6780a-5p
hsa-miR-5000-5p hsa-miR-6887-5p hsa-miR-6737-5p hsa-miR-4753-5p hsa-miR-4313 hsa-miR-155-5p hsa-miR-4649-5p hsa-miR-539-3p hsa-miR-5694 hsa-miR-4746-3p hsa-miR-564 hsa-miR-6740-5p hsa-miR-483-3p hsa-miR-643 hsa-miR-642b-5p hsa-miR-7-1-3p hsa-miR-522-3p hsa-miR-211-3p hsa-miR-6503-5p hsa-miR-23b-5p hsa-miR-124-3p hsa-miR-1271-5p hsa-miR-6813-5p hsa-miR-548as-3p hsa-miR-7856-5p
hsa-miR-4434 hsa-miR-940 hsa-miR-4271 hsa-miR-181d-5p hsa-miR-545-5p hsa-miR-497-5p hsa-miR-4755-5p hsa-miR-6776-5p hsa-miR-891a-3p hsa-miR-29a-5p hsa-miR-192-3p hsa-miR-4799-5p hsa-miR-4306 hsa-miR-3912-5p hsa-miR-5001-5p hsa-miR-4755-3p hsa-miR-5682 hsa-miR-195-5p hsa-miR-3120-5p hsa-miR-1281 hsa-miR-128-1-5p hsa-miR-3613-3p hsa-miR-30a-5p hsa-miR-1304-3p hsa-miR-6503-3p
hsa-miR-10a-3p hsa-miR-93-3p hsa-miR-31-5p hsa-miR-610 hsa-miR-4715-5p hsa-miR-6789-3p hsa-miR-4632-5p hsa-miR-3529-5p hsa-miR-210-3p hsa-miR-4264 hsa-miR-6090 hsa-miR-4654 hsa-miR-5692b hsa-miR-4639-5p hsa-miR-1468-3p hsa-miR-6812-5p hsa-miR-5583-5p hsa-miR-6792-3p hsa-miR-548b-5p hsa-miR-6783-5p hsa-miR-6512-3p hsa-miR-380-3p hsa-miR-6854-5p hsa-miR-3120-3p hsa-miR-6717-5p
hsa-let-7c-3p hsa-miR-619-3p hsa-miR-203a-5p hsa-miR-148a-5p hsa-miR-6741-3p hsa-miR-548t-5p hsa-miR-6732-3p hsa-miR-3192-5p hsa-miR-3609 hsa-miR-548d-5p hsa-miR-6511b-5p hsa-miR-520e-3p hsa-miR-6858-5p hsa-miR-519e-3p hsa-miR-424-5p hsa-miR-1234-3p hsa-miR-7153-3p hsa-miR-4265 hsa-miR-122-5p hsa-miR-6726-3p hsa-miR-487a-3p hsa-miR-6727-5p hsa-miR-6826-3p hsa-miR-548q hsa-miR-2276-3p
hsa-miR-17-5p hsa-miR-6757-3p hsa-miR-490-5p hsa-miR-363-3p hsa-miR-1-5p hsa-miR-4294 hsa-miR-5009-5p hsa-miR-4706 hsa-miR-4740-3p hsa-miR-1303 hsa-miR-4322 hsa-miR-6734-5p hsa-miR-5011-5p hsa-miR-6074 hsa-miR-4648 hsa-miR-7161-3p hsa-miR-136-3p hsa-miR-3065-5p hsa-miR-29b-2-5p hsa-miR-6840-3p hsa-miR-448 hsa-miR-6793-5p hsa-miR-5587-3p hsa-miR-4539 hsa-miR-128-3p
hsa-miR-6778-3p hsa-miR-34b-3p hsa-miR-6842-3p hsa-miR-1908-5p hsa-miR-203a-3p hsa-miR-4524b-5p hsa-let-7d-5p hsa-let-7f-1-3p hsa-miR-2467-5p hsa-miR-7151-5p hsa-miR-527 hsa-miR-107 hsa-miR-2861 hsa-miR-597-5p hsa-miR-890 hsa-miR-6851-5p hsa-miR-125b-1-3p hsa-miR-4726-5p hsa-miR-5090 hsa-miR-7113-5p hsa-miR-4704-3p hsa-miR-764 hsa-miR-500b-3p hsa-miR-4422 hsa-miR-6827-5p
hsa-miR-4793-5p hsa-miR-219b-3p hsa-miR-150-5p hsa-miR-2682-5p hsa-miR-3183 hsa-miR-6853-3p hsa-miR-6816-3p hsa-miR-4660 hsa-miR-6879-3p hsa-miR-6865-3p hsa-miR-4693-3p hsa-miR-6499-3p hsa-miR-518d-5p hsa-miR-4720-5p hsa-miR-374b-5p hsa-miR-215-3p hsa-miR-4769-3p hsa-miR-6833-5p hsa-miR-376b-3p hsa-miR-6811-5p hsa-miR-6888-5p hsa-miR-630 hsa-miR-33b-3p hsa-miR-379-3p hsa-miR-6878-5p
hsa-miR-454-5p hsa-miR-550b-2-5p hsa-miR-5739 hsa-miR-4680-3p hsa-miR-6833-3p hsa-miR-20a-3p hsa-miR-6760-3p hsa-miR-5680 hsa-miR-4723-3p hsa-miR-181b-5p hsa-miR-3605-5p hsa-miR-519b-5p hsa-miR-152-3p hsa-miR-361-3p hsa-miR-5589-3p hsa-miR-888-3p hsa-miR-4671-3p hsa-miR-429 hsa-miR-4314 hsa-miR-6822-5p hsa-miR-324-3p hsa-miR-196b-5p hsa-miR-1197 hsa-miR-6790-3p hsa-miR-3200-5p
hsa-miR-4768-5p hsa-miR-4525 hsa-miR-3915 hsa-miR-6786-5p hsa-miR-7162-5p hsa-miR-1276 hsa-miR-7112-3p hsa-miR-7108-3p hsa-miR-4504 hsa-miR-605-5p hsa-miR-3925-5p hsa-miR-193b-3p hsa-miR-1343-3p hsa-miR-143-5p hsa-miR-548ar-5p hsa-miR-615-5p hsa-miR-4503 hsa-miR-5089-5p hsa-miR-154-3p hsa-miR-500a-5p hsa-miR-92b-5p hsa-miR-3926 hsa-miR-663a hsa-miR-4749-5p hsa-miR-4520-3p
hsa-miR-146a-3p hsa-miR-223-3p hsa-miR-100-3p hsa-miR-664b-5p hsa-miR-2355-5p hsa-miR-3619-3p hsa-miR-29b-1-5p hsa-miR-4456 hsa-miR-548t-3p hsa-miR-3681-5p hsa-miR-3924 hsa-miR-4699-3p hsa-miR-92a-2-5p hsa-miR-139-5p hsa-miR-624-5p hsa-miR-506-5p hsa-miR-6756-5p hsa-let-7g-3p hsa-miR-485-3p hsa-miR-4642 hsa-miR-6730-5p hsa-miR-6508-5p hsa-miR-4272 hsa-miR-4666a-3p hsa-miR-1185-5p
hsa-miR-6752-3p hsa-miR-422a hsa-miR-7162-3p hsa-miR-548aa hsa-miR-644a hsa-miR-222-5p hsa-miR-6878-3p hsa-miR-6513-5p hsa-miR-6805-3p hsa-miR-2909 hsa-miR-6743-3p hsa-miR-4279 hsa-miR-489-3p hsa-miR-4289 hsa-miR-7850-5p hsa-miR-3129-3p hsa-miR-1258 hsa-miR-8073 hsa-miR-4756-3p hsa-miR-27b-5p hsa-miR-101-3p hsa-miR-3202 hsa-miR-664b-3p hsa-miR-7156-3p hsa-miR-877-5p
hsa-miR-302e hsa-miR-4761-5p hsa-miR-6835-3p hsa-miR-5579-3p hsa-miR-6808-5p hsa-miR-7151-3p hsa-miR-6501-5p hsa-miR-4662a-3p hsa-miR-548an hsa-miR-6755-3p hsa-miR-8068 hsa-miR-6768-5p hsa-miR-3148 hsa-miR-1305 hsa-miR-1912-3p hsa-miR-208b-3p hsa-miR-6754-5p hsa-miR-4665-3p hsa-miR-6821-5p hsa-miR-127-5p hsa-miR-6791-3p hsa-miR-6719-3p hsa-miR-130b-3p hsa-miR-4655-5p hsa-miR-3161
hsa-miR-766-3p hsa-miR-3164 hsa-miR-3170 hsa-miR-9500 hsa-miR-802 hsa-miR-4489 hsa-miR-637 hsa-miR-4511 hsa-miR-6736-3p hsa-miR-301b-5p hsa-miR-6752-5p hsa-miR-128-2-5p hsa-miR-3188 hsa-miR-3688-5p hsa-miR-203b-5p hsa-miR-4689 hsa-miR-4747-5p hsa-miR-675-3p hsa-miR-4529-5p hsa-miR-203b-3p hsa-miR-548h-5p hsa-miR-409-3p hsa-miR-5187-5p hsa-miR-193a-3p hsa-miR-15b-3p
hsa-miR-622 hsa-miR-1271-3p hsa-miR-593-5p hsa-miR-649 hsa-miR-500a-3p hsa-miR-4270 hsa-miR-563 hsa-miR-4433a-5p hsa-miR-516a-3p hsa-miR-1247-3p hsa-miR-449b-3p hsa-miR-1237-3p hsa-miR-4736 hsa-miR-363-5p hsa-miR-4768-3p hsa-miR-6764-3p hsa-miR-30c-1-3p hsa-miR-4487 hsa-miR-6777-3p hsa-miR-877-3p hsa-miR-4691-3p hsa-miR-324-5p hsa-miR-3611 hsa-miR-646 hsa-miR-8060
hsa-miR-146b-5p hsa-miR-4731-5p hsa-miR-4804-3p hsa-miR-382-5p hsa-miR-4799-3p hsa-miR-4650-5p hsa-miR-106a-3p hsa-miR-449c-5p hsa-miR-3190-3p hsa-miR-155-3p hsa-miR-885-3p hsa-miR-345-5p hsa-miR-3690 hsa-miR-433-3p hsa-miR-182-5p hsa-miR-323b-3p hsa-miR-4999-5p hsa-miR-4742-5p hsa-miR-6762-3p hsa-miR-590-5p hsa-miR-377-5p hsa-miR-4803 hsa-miR-3197 hsa-miR-3668 hsa-miR-518c-3p
hsa-miR-501-3p hsa-miR-4649-3p hsa-miR-4691-5p hsa-miR-3646 hsa-miR-4769-5p hsa-miR-6853-5p hsa-miR-432-3p hsa-miR-17-3p hsa-miR-147a hsa-let-7f-5p hsa-miR-4728-3p hsa-miR-1178-5p hsa-miR-619-5p hsa-miR-6736-5p hsa-miR-3149 hsa-miR-4537 hsa-miR-4647 hsa-miR-548c-3p hsa-miR-2116-5p hsa-miR-1908-3p hsa-miR-6823-3p hsa-miR-6516-3p hsa-miR-5591-3p hsa-miR-6750-5p hsa-miR-4709-3p
hsa-miR-3177-5p hsa-miR-5582-5p hsa-miR-5588-5p hsa-miR-6765-5p hsa-miR-3925-3p hsa-miR-5011-3p hsa-miR-506-3p hsa-miR-3617-3p hsa-miR-5001-3p hsa-miR-559 hsa-miR-6765-3p hsa-miR-4467 hsa-miR-3179 hsa-let-7f-2-3p hsa-miR-592 hsa-miR-148a-3p hsa-miR-3151-3p hsa-miR-6881-5p hsa-miR-1265 hsa-miR-4695-5p hsa-miR-3680-3p hsa-miR-4802-3p hsa-miR-6734-3p hsa-miR-376c-3p hsa-miR-4653-5p
hsa-miR-6821-3p hsa-miR-642a-3p
